Relations of Homo sapiens CD300LB in curated interaction databases, through Pathway Commons

CD300LB interacts with APP (BioGRID) [PMID 21832049]; ATP13A1 (BioGRID) [PMID 33961781]; ATP2B2 (BioGRID) [PMID 33961781]; CD300A (IntAct) [PMID 20959446, 29051512]; CD300C (IntAct) [PMID 20959446, 29051512]; CD300E (IntAct) [PMID 20959446, 29051512]; CD300LD (IntAct) [PMID 22291008, 29051512]; CD300LF (IntAct) [PMID 20959446, 29051512]; DDX19B (BioGRID) [PMID 33961781]; EGFR (BioGRID) [PMID 28065597]; RAD51B (BioGRID) [PMID 33961781].